Organism: Homo sapiens
Source: DisGeNET, all sources
Class: Disease or Syndrome

Score below 0.1, mostly text-mined (6):
ALB, BCL2, KDR, PGR, PTGS2, VEGFA

Disease: Pyometra
UMLS: C0034215
